# peptidase

Organism: Homo sapiens
Source: Harmonizome dataset GeneRIF Biological Term Annotations
Set type: biological term
Association: gene-biological term associations from literature-supported statements describing functions of genes
Measurement: association by literature curation

Genes (88):
- CYLD (CYLD lysine 63 deubiquitinase)
- KLK6 (kallikrein related peptidase 6)
- KLK2 (kallikrein related peptidase 2)
- LVRN (laeverin)
- SPINT1 (serine peptidase inhibitor, Kunitz type 1)
- TGFBR1 (transforming growth factor beta receptor 1)
- PGPEP1 (pyroglutamyl-peptidase I)
- PMPCB (peptidase, mitochondrial processing subunit beta)
- IDE (insulin degrading enzyme)
- USP36 (ubiquitin specific peptidase 36)
- PITPNC1 (phosphatidylinositol transfer protein cytoplasmic 1)
- SCNN1A (sodium channel epithelial 1 subunit alpha)
- SMAD7 (SMAD family member 7)
- FBXO32 (F-box protein 32)
- DPP3 (dipeptidyl peptidase 3)
- ALAS1 (5'-aminolevulinate synthase 1)
- FOLH1 (folate hydrolase 1)
- TXNL4A (thioredoxin like 4A)
- HM13 (histocompatibility minor 13)
- SENP8 (SUMO peptidase family member, NEDD8 specific)
- KLK12 (kallikrein related peptidase 12)
- IGSF1 (immunoglobulin superfamily member 1)
- HTRA1 (HtrA serine peptidase 1)
- KLK10 (kallikrein related peptidase 10)
- CASP3 (caspase 3)
- MST1 (macrophage stimulating 1)
- USP15 (ubiquitin specific peptidase 15)
- SPINT2 (serine peptidase inhibitor, Kunitz type 2)
- GPC3 (glypican 3)
- PREP (prolyl endopeptidase)
- TRIM63 (tripartite motif containing 63)
- ARG2 (arginase 2)
- KLK3 (kallikrein related peptidase 3)
- SOD1 (superoxide dismutase 1)
- DPP8 (dipeptidyl peptidase 8)
- SENP1 (SUMO specific peptidase 1)
- USP8 (ubiquitin specific peptidase 8)
- CTNNB1 (catenin beta 1)
- RNF220 (ring finger protein 220)
- HNF1A (HNF1 homeobox A)
- ASRGL1 (asparaginase and isoaspartyl peptidase 1)
- ACE2 (angiotensin converting enzyme 2)
- CLPP (caseinolytic mitochondrial matrix peptidase proteolytic subunit)
- TNF (tumor necrosis factor)
- LONP1 (lon peptidase 1, mitochondrial)
- CST7 (cystatin F)
- PRSS27 (serine protease 27)
- ECE1 (endothelin converting enzyme 1)
- GATA3 (GATA binding protein 3)
- DPP10 (dipeptidyl peptidase like 10)
- POU5F1 (POU class 5 homeobox 1)
- USP4 (ubiquitin specific peptidase 4)
- CASP7 (caspase 7)
- USP19 (ubiquitin specific peptidase 19)
- MSMB (microseminoprotein beta)
- USP21 (ubiquitin specific peptidase 21)
- LY75 (lymphocyte antigen 75)
- USP7 (ubiquitin specific peptidase 7)
- ANPEP (alanyl aminopeptidase, membrane)
- INS (insulin)
- PI3 (peptidase inhibitor 3)
- PRNP (prion protein (Kanno blood group))
- HBA1 (hemoglobin subunit alpha 1)
- TPP2 (tripeptidyl peptidase 2)
- DAG1 (dystroglycan 1)
- DPP9 (dipeptidyl peptidase 9)
- APEH (acylaminoacyl-peptide hydrolase)
- DPP4 (dipeptidyl peptidase 4)
- PSCA (prostate stem cell antigen)
- ERAP1 (endoplasmic reticulum aminopeptidase 1)
- ADA (adenosine deaminase)
- CXCL12 (C-X-C motif chemokine ligand 12)
- HNRNPU (heterogeneous nuclear ribonucleoprotein U)
- HGFAC (HGF activator)
- PMPCA (peptidase, mitochondrial processing subunit alpha)
- DPP7 (dipeptidyl peptidase 7)
- RCE1 (Ras converting CAAX endopeptidase 1)
- AAA1 (aortic aneurysm, familial abdominal 1)
- RIPK1 (receptor interacting serine/threonine kinase 1)
- PARP1 (poly(ADP-ribose) polymerase 1)
- CLPX (caseinolytic mitochondrial matrix peptidase chaperone subunit X)
- PSEN2 (presenilin 2)
- HLA-E (major histocompatibility complex, class I, E)
- PANK2 (pantothenate kinase 2)
- MMP1 (matrix metallopeptidase 1)
- TPP1 (tripeptidyl peptidase 1)
- MMP14 (matrix metallopeptidase 14)
- VTN (vitronectin)
